Organism: Homo sapiens
Source: Enrichr library Orphanet Augmented 2021
Set type: genes associated with a disease
Resource: http://www.orphadata.org/

Genes (102):
- ADAMTS15 (ADAM metallopeptidase with thrombospondin type 1 motif 15)
- ADAMTS7 (ADAM metallopeptidase with thrombospondin type 1 motif 7)
- ADCY6 (adenylate cyclase 6)
- AGRN (agrin)
- AJUBA (ajuba LIM protein)
- AMOTL2 (angiomotin like 2)
- ARHGEF16 (Rho guanine nucleotide exchange factor 16)
- ARHGEF17 (Rho guanine nucleotide exchange factor 17)
- ASS1 (argininosuccinate synthase 1)
- B4GALT2 (beta-1,4-galactosyltransferase 2)
- BCAM (basal cell adhesion molecule (Lutheran blood group))
- BCAR1 (BCAR1 scaffold protein, Cas family member)
- BMP4 (bone morphogenetic protein 4)
- CARD10 (caspase recruitment domain family member 10)
- CASKIN2 (CASK interacting protein 2)
- CCN1 (cellular communication network factor 1)
- CCN2 (cellular communication network factor 2)
- CCND1 (cyclin D1)
- CD276 (CD276 molecule)
- CDR2L (cerebellar degeneration related protein 2 like)
- CEP170B (centrosomal protein 170B)
- CHST3 (carbohydrate sulfotransferase 3)
- CNOT12 (CCR4-NOT transcription complex subunit 12)
- COL4A2 (collagen type IV alpha 2 chain)
- COL4A5 (collagen type IV alpha 5 chain)
- DAB2IP (DAB2 interacting protein)
- DAG1 (dystroglycan 1)
- DLG5 (discs large MAGUK scaffold protein 5)
- DOCK6 (dedicator of cytokinesis 6)
- EGFR (epidermal growth factor receptor)
- EIF4G1 (eukaryotic translation initiation factor 4 gamma 1)
- EPB41L1 (erythrocyte membrane protein band 4.1 like 1)
- EPHA2 (EPH receptor A2)
- EPHB4 (EPH receptor B4)
- ERBB2 (erb-b2 receptor tyrosine kinase 2)
- FAT1 (FAT atypical cadherin 1)
- FGFR3 (fibroblast growth factor receptor 3)
- FKBP10 (FKBP prolyl isomerase 10)
- FZD7 (frizzled class receptor 7)
- FZD8 (frizzled class receptor 8)
- GLIS2 (GLIS family zinc finger 2)
- GNA11 (G protein subunit alpha 11)
- GNG12 (G protein subunit gamma 12)
- GPC1 (glypican 1)
- HSPG2 (heparan sulfate proteoglycan 2)
- ID1 (inhibitor of DNA binding 1)
- KIF7 (kinesin family member 7)
- KIRREL1 (kirre like nephrin family adhesion molecule 1)
- LAMA5 (laminin subunit alpha 5)
- LAMB1 (laminin subunit beta 1)
- LAMB2 (laminin subunit beta 2)
- LAMC1 (laminin subunit gamma 1)
- LGR4 (leucine rich repeat containing G protein-coupled receptor 4)
- LRIG3 (leucine rich repeats and immunoglobulin like domains 3)
- LRP5 (LDL receptor related protein 5)
- LRP6 (LDL receptor related protein 6)
- MAGI1 (membrane associated guanylate kinase, WW and PDZ domain containing 1)
- MEX3A (mex-3 RNA binding family member A)
- MEX3D (mex-3 RNA binding family member D)
- MID1 (midline 1)
- MMP15 (matrix metallopeptidase 15)
- MYO1B (myosin IB)
- NES (nestin)
- NHSL3 (NHS like 3)
- NR2F2 (nuclear receptor subfamily 2 group F member 2)
- NR2F6 (nuclear receptor subfamily 2 group F member 6)
- NXN (nucleoredoxin)
- OBSL1 (obscurin like cytoskeletal adaptor 1)
- PACSIN3 (protein kinase C and casein kinase substrate in neurons 3)
- PARD3 (par-3 family cell polarity regulator)
- PCGF2 (polycomb group ring finger 2)
- PLXNB1 (plexin B1)
- PPIC (peptidylprolyl isomerase C)
- PTPN21 (protein tyrosine phosphatase non-receptor type 21)
- PTPRF (protein tyrosine phosphatase receptor type F)
- PTPRU (protein tyrosine phosphatase receptor type U)
- RAI14 (retinoic acid induced 14)
- RBFOX2 (RNA binding fox-1 homolog 2)
- RHBDF1 (rhomboid 5 homolog 1)
- RND3 (Rho family GTPase 3)
- RTKN (rhotekin)
- S100A16 (S100 calcium binding protein A16)
- SCARA3 (scavenger receptor class A member 3)
- SDC1 (syndecan 1)
- SEMA3F (semaphorin 3F)
- SERPINH1 (serpin family H member 1)
- SH3BP4 (SH3 domain binding protein 4)
- SHB (SH2 domain containing adaptor protein B)
- SIX5 (SIX homeobox 5)
- SMAD6 (SMAD family member 6)
- SOST (sclerostin)
- SPRY4 (sprouty RTK signaling antagonist 4)
- SYDE1 (synapse defective Rho GTPase activating protein 1)
- TANC1 (tetratricopeptide repeat, ankyrin repeat and coiled-coil containing 1)
- TBC1D16 (TBC1 domain family member 16)
- TEAD1 (TEA domain transcription factor 1)
- TEAD2 (TEA domain transcription factor 2)
- TEAD3 (TEA domain transcription factor 3)
- TEAD4 (TEA domain transcription factor 4)
- TPBG (trophoblast glycoprotein)
- VWA1 (von Willebrand factor A domain containing 1)
- YAP1 (Yes1 associated transcriptional regulator)

Gene set: Hyperostosis corticalis generalisata ORPHA:3416
